Regulon: AT1G75490 binding targets
Species: Arabidopsis thaliana
Database: Plant Cistrome DAP-seq (O'Malley et al. 2016)
Family: AP2EREBP
Product: Integrase-type DNA-binding superfamily protein
GEO sample: GSM1925038
Assay: DAP-seq on native, methylated leaf genomic DNA
Peaks: 701
Target rule: peak summit from 1,000 bp upstream to 200 bp downstream of the gene start

Genes with a peak near their start (223):
ABA2, ABCI17, ADK1, AFH14, AHG1, AMT1;3, AT1G02710, AT1G04670, AT1G05136, AT1G05860, AT1G07940, AT1G11850, AT1G11930, AT1G15060, AT1G15825, AT1G15830, AT1G16680, AT1G19540, AT1G19960, AT1G20100, AT1G21670, AT1G24290, AT1G32290, AT1G34418, AT1G47497,
AT1G52342, AT1G52630, AT1G55365, AT1G60380, AT1G62333, AT1G63980, AT1G65070, AT1G65080, AT1G71180, AT1G71280, AT1G71290, AT1G71850, AT1G76880, AT1G77680, AT1G79160, AT2G01023, AT2G01480, AT2G01680, AT2G04190, AT2G04230, AT2G04235, AT2G05812, AT2G19300, AT2G19410, AT2G20613,
AT2G30560, AT2G33550, AT2G34970, AT2G35920, AT2G36130, AT2G37585, AT2G39020, AT2G40200, AT2G41225, AT2G41760, AT2G43150, AT2G44660, AT2G45161, AT2G45670, AT3G01060, AT3G01705, AT3G02740, AT3G03920, AT3G04350, AT3G04650, AT3G06630, AT3G09440, AT3G10810, AT3G11591, AT3G12345,
AT3G13500, AT3G15650, AT3G18310, AT3G18535, AT3G23750, AT3G26110, AT3G26115, AT3G26730, AT3G26950, AT3G28330, AT3G41761, AT3G41762, AT3G41768, AT3G41979, AT3G46630, AT3G48120, AT3G48550, AT3G50140, AT3G52960, AT3G56830, AT3G59068, AT3G60897, AT4G01985, AT4G03610, AT4G04925,
AT4G10270, AT4G10810, AT4G10815, AT4G11870, AT4G15120, AT4G21660, AT4G29390, AT4G29400, AT4G31070, AT4G31420, AT4G31430, AT4G38225, AT4G38560, AT5G01175, AT5G01881, AT5G02870, AT5G02960, AT5G03030, AT5G11980, AT5G12120, AT5G19370, AT5G19860, AT5G20660, AT5G22200, AT5G24340,
AT5G27980, AT5G35698, AT5G40855, AT5G40860, AT5G42640, AT5G51920, AT5G54970, AT5G60460, AT5G61412, AT5G61550, AT5G62200, AtATG18a, ATL43, ATMAP4K ALPHA1, ATRER1C1, ATXR6, ATZW10, BARD1, BSK1, CAK4, CAT5, CCD7, CINV1, CSI1, CWLP,
CXE12, DGR2, DHAR3, DPA4, E2F3, EIF2, EMB2730, EMB3143, ENODL16, EYE, FD1, FHIT, GH3.1, GH9B8, GIK, GLDH, GSA2, GulLO1, HKL1, HKL3, HMT3, HSFA3, IDD5, ISPF, LBD11,
LHCB6, LPA66, LPP2, LRS1, LSF1, MED22B, Mfl1, MIR170, MIR395d, MIR866, MPK4, NATA1, NDF5, NDL3, NRAMP2, ORS1, OVA5, PCL1, PDC2, PDE149, PDIL5-1, PERK14, PEX5, PGL34, PHT1;8,
POM1, PSAT1, PTP1, ROC3, ROF1, RPE, RSW10, RUG3, SC3, SECE1, sks4, SMT3, TED7, TIM9, TLP11, TMKL1, TRXF1, TT5, UCC3, WPP1, WRKY58, XIB, YY1
